Transcription factor: DLX2 (distal-less homeobox 2)
Species: Homo sapiens
Database: ChEA3 tissue library, retina
Content: genes co-expressed with the factor in samples of this tissue

Co-expressed genes (299):
TTC29, DLX1, ABCB11, CNTN2, RP11-113D6.3, RP11-166N6.3, SP8, RP11-166N6.1, SFRP2, CFAP95, SLC38A4, SPSB4, POU4F2, PLEKHG4B, AC060834.2, HEY1, ATOH7, NKAIN3, KCNMB2, SLIT1, SOX11, SAA3P, SLIT2, MRGPRX4, CNTN6,
ZBBX, NDST4, S1PR3, ELAVL4, RP11-475F14.1, RP11-551L14.8, PDCL3P5, SLC18A2, FIGN, BHMT, SRPK2P1, RP11-1053O12.1, LGR5, FGF19, PLEKHG1, RP11-90P16.1, HBE1, PSMC1P13, RP11-551L14.7, COX6CP8, TSGA10IP, RP13-685P2.8, RP11-492I2.1, RP11-885L14.1, RP11-812D23.1,
NOP56P2, CRYGC, RP3-403A15.1, GAPDHP56, PGBD4P4, OR2B4P, RP11-419C19.1, SUMO2P2, RP11-113D6.9, CTD-2007H13.1, RPL38P1, KLHL1, LRRC10B, EXTL2P1, SMTNL1, RP11-876F14.2, RP11-577N1.2, RP11-1042B17.4, FAR2, EPHA6, MRGPRX3, RPL21P43, AC053503.2, AC079199.2, RP11-5P18.11,
RP11-96J15.2, GS1-115M3.4, OR2B3, POU3F1, RP11-307N16.7, RP11-77B22.1, RP11-272M24.2, TRAV7, OR52N5, RP11-62G11.1, RP11-90P16.2, GNAT3, POU6F2, RP11-412B14.2, FABP5P14, ELOCP23, NHLH2, HMGCR, RP11-248C1.3, AC068044.1, TENM3, NUP210P3, PPM1AP1, TMEM81, ELAVL2,
TMEFF1, RNF175, RNPS1P1, CRB3P1, RASSF10, NPY5R, DUX4L52, AC010975.2, CTC-278L1.1, RP1-13D10.5, RP11-191H23.1, AC009784.4, EGFEM1P, FOXI3, CTD-2335O3.2, RP11-693I21.1, RAD23BP1, GREB1, ZSWIM2, BCL7A, OR2D2, MEMO1P5, GLTPP1, TMEM169, RP11-472F14.4,
RP11-599J14.2, RP11-815D16.1, RP11-357G3.2, RP11-550A9.1, OR13C9, AC016716.1, C6orf118, RP11-560B16.5, ARHGAP19-SLIT1, RP11-142C4.5, NAP1L1, AC068287.1, CTD-2318O12.1, OR6A2, TRBV5-3, TAS2R6P, VDAC1P12, RP11-124D2.1, CBX5, NDST3, ENKUR, RP11-478C6.6, LRRC55, RBM43P1, HMGCS1,
RP13-685P2.7, CAVIN4, RP11-310K10.1, EBF1, ZFTA, SMAD9, RPSAP33, OR13D1, CRYGEP, PRSS45P, FZD5, SAXO4, RP11-524C21.1, TRIM45, TOX, CALHM4, NASP, TEX26, RP11-22B23.2, CCNA1, RP11-388K12.3, PRSS46P, DLEU7, CA8, EFNA5,
AC005534.6, RP11-732A19.1, OR4L1, AGPAT4, HINT2P1, RP11-680H20.1, ACVR2B, TRIM71, RP1-57E3.1, CHD4, TEX21P, PRPS1P2, SYT7, ADH1A, INSRR, MTMR9LP, LRFN5, ZBTB39, IL6RP1, SLITRK5, FGFBP3, OR52E5, ANKRD50, TAFA2, RPA2P3,
RP1-276J11.2, AC093698.4, HMGB1P47, RP11-667M19.9, COL2A1, UBTD2, NAALAD2, MYO16, RPL23AP33, KLF7, OR51I1, RNF10P1, GLYATL1P2, CCNYL1, SPMIP9, RP11-509P12.1, OPRK1, FAM90A9, SRSF1P1, GPR161, SDK1, OR9A3P, COL25A1, TDRD10, SCUBE3,
ELOCP21, GAL3ST4, RP11-390P2.2, RP11-1G11.2, DNAI1, RPL21P23, AP3M1, THAP12P7, OR51B8P, GLI1, RP11-646I19.1, NHLH1, NODAL, ZDHHC11, RP11-478C6.5, AGO1, TFAP2D, RP11-162D9.1, KLHL35, GLYATL1B, RAB31, MACROH2A2, RP11-1057N3.2, NKAIN1, FCF1P2,
MSANTD3-TMEFF1, RPL21P104, SAPCD1, SKIDA1, RP11-214K3.5, TMEM131L, CYP2R1, PTCHD3P2, KCTD16, MSH5-SAPCD1, SALL4P7, TEKT2, ZIC5, CTC-287O8.1, OR10A2, OR9A1P, PTP4A1P3, OR5G5P, TGFBR1, HNRNPA0, PLEKHA8, TAS2R5, MAN1A1, GLI2, SESTD1,
RP5-874C20.7, XPR1, FAM90A11, SMAD1, RP11-400K9.2, SIT1, ARL6IP6, OR52E6, LMNB1, ISL1, REM2, RP11-191A15.2, E2F5, FIGNL2, RP11-704M14.2, RP11-215C7.3, IRX2, RP11-155G14.5, ACAT2, RP11-50B3.1, AC008522.1, TUBB2B, PTPRQ, RPSAP20
